Organism: Homo sapiens
Source: GeneSigDB
Tissue: Skin
Study organism: Human
Platform: Custom cDNA Array
Source paper: PMID 17273163, Supp1a1

Genes (42):
- AC098817.5
- ANGPTL2 (angiopoietin like 2)
- BFAR (bifunctional apoptosis regulator)
- CALM1 (calmodulin 1)
- CCR6 (C-C motif chemokine receptor 6)
- CCT2 (chaperonin containing TCP1 subunit 2)
- CILP (cartilage intermediate layer protein)
- COL5A2 (collagen type V alpha 2 chain)
- CORO1A (coronin 1A)
- CRABP2 (cellular retinoic acid binding protein 2)
- CTSK (cathepsin K)
- DAPK3 (death associated protein kinase 3)
- DCN (decorin)
- DOCK8 (dedicator of cytokinesis 8)
- DPT (dermatopontin)
- GRAP2 (GRB2 related adaptor protein 2)
- GTSE1 (G2 and S-phase expressed 1)
- IGLL1 (immunoglobulin lambda like polypeptide 1)
- ITGAL (integrin subunit alpha L)
- LAMA2 (laminin subunit alpha 2)
- LAMP2 (lysosome associated membrane protein 2)
- MEF2C (myocyte enhancer factor 2C)
- MGP (matrix Gla protein)
- MGST3 (microsomal glutathione S-transferase 3)
- MMP11 (matrix metallopeptidase 11)
- MYRIP (myosin VIIA and Rab interacting protein)
- PCMT1 (protein-L-isoaspartate (D-aspartate) O-methyltransferase)
- PDGFRL (platelet derived growth factor receptor like)
- PSMD5 (proteasome 26S subunit, non-ATPase 5)
- RAB31 (RAB31, member RAS oncogene family)
- SFRP2 (secreted frizzled related protein 2)
- SKAP2 (src kinase associated phosphoprotein 2)
- SLC17A5 (solute carrier family 17 member 5)
- SPARC (secreted protein acidic and cysteine rich)
- SQSTM1 (sequestosome 1)
- TFPI (tissue factor pathway inhibitor)
- TM9SF2 (transmembrane 9 superfamily member 2)
- UBE2G2 (ubiquitin conjugating enzyme E2 G2)
- UBN1 (ubinuclein 1)
- VIM (vimentin)
- ZDHHC4 (zDHHC palmitoyltransferase 4)
- ZNF423 (zinc finger protein 423)

Signature: Skin_Micke07_42genes
Supplement Table 1a: List of 42 annotated genes up-regulated in at least two of three CAF populations. The 13 genes encoding secreted proteins are marked in italic.
